# enlarged stomach

Organism: Mus musculus (genes given as human orthologs)
Source: Harmonizome dataset MPO Gene-Phenotype Associations
Set type: phenotype
Association: gene-phenotype associations from phenotyping studies of knockout mice
Measurement: association by various assays depending on phenotype

increased size of the stomach (Mammalian Phenotype Ontology, MP_0003883)

Genes (14):
NOS1, SST, KCNE2, IRAG1, HRH2, STK11, GUCY1B1, MCOLN1, GPR39, ATP4A, CLEC7A, IL6ST, AGR2, KCNQ1

Link: http://www.informatics.jax.org/searches/Phat.cgi?id=MP:0003883
